Organism: Homo sapiens
Source: miEAA, GO Annotations indirect mature

microRNAs (138):
- hsa-miR-4649-3p
- hsa-miR-324-5p
- hsa-miR-548o-3p
- hsa-miR-6840-3p
- hsa-miR-942-5p
- hsa-miR-339-5p
- hsa-miR-3977
- hsa-miR-5701
- hsa-miR-548g-5p
- hsa-miR-6515-5p
- hsa-miR-4509
- hsa-miR-2276-3p
- hsa-miR-30a-5p
- hsa-miR-3189-3p
- hsa-miR-1323
- hsa-miR-372-5p
- hsa-miR-4263
- hsa-miR-744-5p
- hsa-miR-1305
- hsa-miR-1245a
- hsa-miR-4421
- hsa-miR-6516-3p
- hsa-miR-6732-3p
- hsa-miR-4793-3p
- hsa-miR-6781-5p
- hsa-miR-4649-5p
- hsa-miR-6516-5p
- hsa-miR-330-5p
- hsa-let-7e-5p
- hsa-miR-6849-3p
- hsa-miR-373-5p
- hsa-miR-7151-3p
- hsa-miR-377-5p
- hsa-miR-1304-3p
- hsa-miR-212-5p
- hsa-miR-4257
- hsa-miR-6821-3p
- hsa-miR-548aw
- hsa-miR-6722-5p
- hsa-miR-6809-3p
- hsa-miR-1249-5p
- hsa-miR-3184-3p
- hsa-miR-6808-5p
- hsa-miR-320a-3p
- hsa-miR-890
- hsa-miR-6729-5p
- hsa-miR-3682-3p
- hsa-miR-3130-3p
- hsa-miR-4799-5p
- hsa-miR-4252
- hsa-miR-607
- hsa-miR-6790-3p
- hsa-miR-125a-3p
- hsa-miR-769-5p
- hsa-miR-3612
- hsa-miR-548aj-5p
- hsa-miR-1910-3p
- hsa-miR-665
- hsa-miR-378a-5p
- hsa-miR-6511a-5p
- hsa-miR-19b-3p
- hsa-miR-6513-3p
- hsa-miR-122-3p
- hsa-miR-19a-3p
- hsa-miR-212-3p
- hsa-miR-130b-5p
- hsa-miR-576-5p
- hsa-miR-4802-5p
- hsa-miR-616-5p
- hsa-miR-7114-5p
- hsa-miR-766-3p
- hsa-miR-4684-5p
- hsa-miR-9500
- hsa-miR-505-3p
- hsa-miR-6818-3p
- hsa-miR-650
- hsa-miR-132-3p
- hsa-miR-93-3p
- hsa-miR-6086
- hsa-miR-4438
- hsa-miR-873-5p
- hsa-miR-371b-5p
- hsa-miR-18a-3p
- hsa-miR-508-5p
- hsa-miR-6499-3p
- hsa-miR-338-3p
- hsa-miR-27a-3p
- hsa-miR-7703
- hsa-miR-342-3p
- hsa-miR-6720-5p
- hsa-miR-1827
- hsa-miR-2467-3p
- hsa-miR-572
- hsa-miR-6512-3p
- hsa-miR-4709-3p
- hsa-miR-484
- hsa-miR-1180-3p
- hsa-miR-4486
- hsa-miR-939-3p
- hsa-miR-134-3p
- hsa-miR-10a-5p
- hsa-miR-93-5p
- hsa-miR-1468-3p
- hsa-miR-940
- hsa-miR-4311
- hsa-miR-4530
- hsa-miR-548f-5p
- hsa-miR-661
- hsa-miR-197-3p
- hsa-miR-6890-3p
- hsa-miR-4327
- hsa-miR-4645-3p
- hsa-miR-6797-5p
- hsa-miR-500b-3p
- hsa-miR-5693
- hsa-miR-4695-5p
- hsa-miR-8079
- hsa-miR-5699-3p
- hsa-miR-593-3p
- hsa-miR-548x-5p
- hsa-miR-615-3p
- hsa-miR-371a-5p
- hsa-miR-635
- hsa-miR-6893-5p
- hsa-miR-10b-5p
- hsa-miR-6807-5p
- hsa-miR-6774-5p
- hsa-miR-520d-3p
- hsa-miR-302f
- hsa-miR-4753-3p
- hsa-miR-4725-5p
- hsa-miR-194-3p
- hsa-miR-455-3p
- hsa-miR-4686
- hsa-miR-6895-3p
- hsa-miR-4293
- hsa-miR-4786-5p
- hsa-miR-6877-5p

microRNA set: 'de novo' IMP biosynthetic process (GO:0006189)
